# Phospholipase C, phosphatidylinositol-specific, Y domain

Organism: Homo sapiens
Source: Harmonizome dataset InterPro Predicted Protein Domain Annotations
Set type: protein domain
Association: protein-protein domain associations by sequence similarity to domain signatures
Measurement: association by computational motif search

Genes (15):
PLCB4, PLCD1, PLCE1, PLCG1, PLCD3, PLCB3, PLCL2, PLCH2, PLCB2, PLCL1, PLCG2, PLCB1, PLCD4, PLCZ1, PLCH1

Link: https://www.ebi.ac.uk/interpro/entry/IPR001711
